Organism: Homo sapiens
Source: Harmonizome dataset GeneSigDB Published Gene Signatures
Set type: PubMedID
Association: gene-PubMedID associations by PubMedID of publication reporting gene signature
Measurement: association by data aggregation

Genes (60):
PTGER3, C5orf34, SLFN12L, TFF2, BHMT, ETFDH, CTSC, TAX1BP1, UCP1, TBX2, ORM1, MRAP, PBRM1, MKRN1, REG3G, IL1B, YWHAG, SAA3P, PSCA, ACSL4, PGLYRP1, CALCRL, GPCPD1, MYL2, HSPA1A,
OAZ1, ARMC10, LILRB4, PER2, LACTB2, PIP4K2C, PLK4, APOBEC2, ITLN1, VARS1, EMB, CLEC4D, AGR2, CXCL12, GSTP1, CASP9, SNCA, S100A9, CLCA3P, ZMYM6, CYP3A5, MID1IP1, KCNJ15, ACTR2, CCR7,
MMP12, ALDOB, DYNLT2, RPL24, S100A8, MGP, SLC25A19, NUSAP1, IGF1, GAS5

Gene set: 17909032-Table3
Study: PMID:17909032
Link: http://genesigdb.org/genesigdb/signaturedetail.jsp?signatureId=17909032-Table3
